mmu-miR-5129-3p
Mus musculus, DIANA-TarBase v9

Targets supported by HITS-CLIP (3):
Plxna1, Smurf2, Tgfbr1
